Gene set: PMC3187860__F1
Species: Homo sapiens
Database: Harmonizome dataset PFOCR Pathway Figure Associations 2024
Description: Brain Arteriovenous Malformation Pathogenesis: A Response-to-Injury Paradigm (Pathway Figure Optical Character Recognition, )
Study: PMC3187860
Link: https://pfocr.wikipathways.org/figures/PMC3187860__F1.html
Set type: pathway
Association: protein-pathway associations extracted from figures in published literature
Measurement: association by literature curation

Genes (8):
ENG, EPHB4, SMAD1, SMAD2, SMAD3, SMAD4, SMAD5, TGFBR2
